# centrosome duplication

Organism: Bos taurus
Source: Gene Ontology annotations
Aspect: biological process
Evidence codes: IBA biological aspect of ancestor; IEA electronic annotation; ISS sequence or structural similarity

The replication of a centrosome, a structure comprised of a pair of centrioles and peri-centriolar material from which a microtubule spindle apparatus is organized.

Genes annotated directly (4):
- CHORDC1 (cysteine and histidine rich domain containing 1): involved in, IBA
- ITGB1BP2 (integrin subunit beta 1 binding protein 2): involved in, IBA
- SAC3D1 (SAC3 domain containing 1): involved in, IBA
- USP33 (ubiquitin specific peptidase 33): involved in, ISS

Genes annotated directly: involved in, IEA (7):
- ARHGEF10 (Rho guanine nucleotide exchange factor 10)
- BRCA2 (BRCA2 DNA repair associated)
- CCP110 (centriolar coiled-coil protein 110)
- NDE1 (nudE neurodevelopment protein 1)
- ROCK2 (Rho associated coiled-coil containing protein kinase 2)
- SASS6 (SAS-6 centriolar assembly protein)
- SEH1L (SEH1 like nucleoporin)

Further genes annotated to more specific terms (19):
- C2CD3 (C2 domain containing 3 centriole elongation regulator)
- CEP135 (centrosomal protein 135)
- CEP152 (centrosomal protein 152)
- CEP295 (centrosomal protein 295)
- CEP44 (centrosomal protein 44)
- CEP63 (centrosomal protein 63)
- CEP72 (centrosomal protein 72)
- CEP85 (centrosomal protein 85)
- CETN1 (centrin 1)
- CETN2 (centrin 2)
- CNTROB (centrobin, centriole duplication and spindle assembly protein)
- CPAP (centrosome assembly and centriole elongation protein)
- DEUP1 (deuterosome assembly protein 1)
- KIAA0753 (KIAA0753)
- PLK4 (polo like kinase 4)
- POC1B (POC1 centriolar protein B)
- POC5 (POC5 centriolar protein)
- RTTN (rotatin)
- WDR62 (WD repeat domain 62)

Identifier: GO:0051298
Synonyms: centrosome replication
Parent terms: is a cell cycle process; part of centrosome cycle
Child terms with annotated genes: centriole replication (21)
